Gene set: 4-nonylphenol CTD 00001904
Species: Homo sapiens
Database: Enrichr library DSigDB
Set type: genes related to a drug: targets, kinase assay hits, perturbation signatures and literature links
Resource: http://tanlab.ucdenver.edu/DSigDB/DSigDBv1.0/

Genes (69):
- CHRNB2 (cholinergic receptor nicotinic beta 2 subunit)
- HAS2 (hyaluronan synthase 2)
- FAM153A (family with sequence similarity 153 member A)
- EEIG1 (estrogen-induced osteoclastogenesis regulator 1)
- ESR2 (estrogen receptor 2)
- ESR1 (estrogen receptor 1)
- COL14A1 (collagen type XIV alpha 1 chain)
- IL1B (interleukin 1 beta)
- SBSPON (somatomedin B and thrombospondin type 1 domain containing)
- PGR (progesterone receptor)
- EBF2 (EBF transcription factor 2)
- CYP2B6 (cytochrome P450 family 2 subfamily B member 6)
- PPFIA4 (PPFI scaffold protein A4)
- AHR (aryl hydrocarbon receptor)
- CCBE1 (collagen and calcium binding EGF domains 1)
- SLC7A7 (solute carrier family 7 member 7)
- ALDH1A1 (aldehyde dehydrogenase 1 family member A1)
- CHRNA4 (cholinergic receptor nicotinic alpha 4 subunit)
- OR10H1 (olfactory receptor family 10 subfamily H member 1)
- CHRNA3 (cholinergic receptor nicotinic alpha 3 subunit)
- LAMP3 (lysosome associated membrane protein 3)
- DNMT3L (DNA methyltransferase 3 like)
- CCN5 (cellular communication network factor 5)
- SULT1E1 (sulfotransferase family 1E member 1)
- IL10 (interleukin 10)
- HSD11B1 (hydroxysteroid 11-beta dehydrogenase 1)
- SDR16C5 (short chain dehydrogenase/reductase family 16C member 5)
- TNF (tumor necrosis factor)
- TRMT9B (tRNA methyltransferase 9B (putative))
- IFNG (interferon gamma)
- CYP19A1 (cytochrome P450 family 19 subfamily A member 1)
- NR1I3 (nuclear receptor subfamily 1 group I member 3)
- CHRNB4 (cholinergic receptor nicotinic beta 4 subunit)
- BCL2 (BCL2 apoptosis regulator)
- DNMT3B (DNA methyltransferase 3 beta)
- B3GNT3 (UDP-GlcNAc:betaGal beta-1,3-N-acetylglucosaminyltransferase 3)
- AFAP1L2 (actin filament associated protein 1 like 2)
- NR1I2 (nuclear receptor subfamily 1 group I member 2)
- KCNB2 (potassium voltage-gated channel subfamily B member 2)
- B4GALT1 (beta-1,4-galactosyltransferase 1)
- PCNA (proliferating cell nuclear antigen)
- NID1 (nidogen 1)
- DIO2 (iodothyronine deiodinase 2)
- GCNT4 (glucosaminyl (N-acetyl) transferase 4)
- VIPR1 (vasoactive intestinal peptide receptor 1)
- SKIL (SKI like proto-oncogene)
- BAX (BCL2 associated X, apoptosis regulator)
- SERF1A (small EDRK-rich factor 1A)
- KCNH2 (potassium voltage-gated channel subfamily H member 2)
- FOS (Fos proto-oncogene, AP-1 transcription factor subunit)
- NFE2L2 (NFE2 like bZIP transcription factor 2)
- ROPN1B (rhophilin associated tail protein 1B)
- CSF1R (colony stimulating factor 1 receptor)
- CSF2 (colony stimulating factor 2)
- HSD11B2 (hydroxysteroid 11-beta dehydrogenase 2)
- LTF (lactotransferrin)
- SMAD3 (SMAD family member 3)
- PDZK1 (PDZ domain containing 1)
- KLK6 (kallikrein related peptidase 6)
- NAALAD2 (N-acetylated alpha-linked acidic dipeptidase 2)
- OR2T10 (olfactory receptor family 2 subfamily T member 10)
- DNMT3A (DNA methyltransferase 3 alpha)
- AR (androgen receptor)
- FCGR3A (Fc gamma receptor IIIa)
- KCNV1 (potassium voltage-gated channel modifier subfamily V member 1)
- TFF1 (trefoil factor 1)
- CREB1 (cAMP responsive element binding protein 1)
- IL4 (interleukin 4)
- ERBB2 (erb-b2 receptor tyrosine kinase 2)
